presumptive embryonic/larval central nervous system
Drosophila melanogaster, FlyBase phenotype annotations (phenotypic class, or the anatomical structure affected)

The sum of all the structures in the embryo that will develop into the embryonic/larval central nervous system.

Identifier: FBbt:00001056
Parent terms: is a presumptive embryonic/larval system; part of presumptive embryonic/larval nervous system
Child terms with annotated genes: embryonic brain (31); embryonic stomatogastric nervous system (10); embryonic ventral nerve cord (34); embryonic gnathal neuromere (2)

Genes whose perturbation gives this phenotype (131):
- rib (ribbon): rib<1> PMID:9286684; rib<z1> PMID:9806782
- pav (pavarotti): pav<unspecified> PMID:10328928
- mbf1 (multiprotein bridging factor 1): mbf1<2> PMID:12506002
- stumps (stumps): stumps<09904b> PMID:10224263
- Delta (delta): Delta<S148011b> PMID:9409832; Delta<S105314> PMID:9409832; Delta<S130403> PMID:9409832; 8 more
- Dronc (Death regulator Nedd2-like caspase): Dronc<I29> (maternal effect) PMID:15800001
- pnt (pointed): pnt<unspecified> PMID:9895324; pnt<unspecified> PMID:10328928; pnt<unspecified>; 1 more
- chs: chs<unspecified> PMID:10328928
- Dscam1 (Down syndrome cell adhesion molecule 1): Dscam1<10.27.25> PMID:17851526; Dscam1<3.31.8> PMID:17851526
- arr (arrow): arr<L1> PMID:8653793; arr<12-1> PMID:8653793; arr<16-1> PMID:8653793; 1 more
- Drp1 (Dynamin related protein 1): Drp1<D46> (posterior) PMID:8001779
- moch (mochtegern): moch<unspecified> PMID:10328928
- oc (ocelliless): oc<2> PMID:1979296; oc<hs.PR> PMID:9521908; oc<otd-EH630> PMID:1979296; 5 more
- CycA (Cyclin A): CycA<unspecified> PMID:10328928
- Egfr (Epidermal growth factor receptor): Egfr<unspecified> PMID:10328928; Egfr<f7> PMID:9136016
- bib (big brain): bib<1> PMID:28305500; bib<unspecified>
- kub (kubel): kub<unspecified> PMID:10328928
- elav (embryonic lethal abnormal vision): elav<unspecified> PMID:9895324
- pho (pleiohomeotic): pho<cv> (maternal effect) PMID:8313991
- srp (serpent): srp<neo45> PMID:12810602
- mid (midline): mid<GA174> PMID:19013145
- drl (derailed): drl<exc21> PMID:12488817
- alphaTub67C (alpha-Tubulin at 67C): αTub67C<Tom-3a> (maternal effect) PMID:9490633
- sim (single-minded): sim<2> PMID:8076524; sim<2> PMID:12221007; sim<2> PMID:12015288; 2 more
- SmD3 (Small ribonucleoprotein particle protein SmD3): SmD3<k11803> PMID:8878684; SmD3<k09512> PMID:8878684; SmD3<k09540> PMID:8878684; 1 more
- roam (roaming): roam<1> PMID:9539434
- ttk (tramtrack): ttk<2D-50> PMID:12676319; ttk<unspecified> PMID:10328928
- neur (neuralized): neur<S129309> PMID:9409832; neur<S131505> PMID:9409832; neur<S032812> PMID:9409832; 2 more
- fzr (fizzy-related): fzr<8F3> PMID:20890296; fzr<unspecified> PMID:10328928
- robo2 (roundabout 2): robo2<x135> PMID:11163264; robo2<unspecified> PMID:11163264; robo2<lea-1> PMID:11472832; 1 more
- tll (tailless): tll<a> PMID:3080349
- baz (bazooka): baz<815-8> PMID:9889099
- verfilzt: verfilzt<unspecified> PMID:10328928
- sro (shroud): sro<unspecified> PMID:10328928
- fliI (flightless I): fliI<3> PMID:2499511; fliI<5> PMID:2499511
- apt (apontic): apt<tdf-PΔ3> PMID:12506002
- Wnt5 (Wnt oncogene analog 5): Wnt5<400> PMID:21117153
- trio (trio): trio<E4.1> PMID:10798397
- ftz (fushi tarazu): ftz<10> PMID:6421639; ftz<6> PMID:6421639; ftz<11> PMID:6421639
- hh (hedgehog): hh<unspecified> PMID:10328928
- mew (multiple edematous wings): mew<M6> PMID:9742153; mew<M6> PMID:17537798; mew<498> PMID:9742153
- Sdc (Syndecan): Sdc<48> PMID:15043815; Sdc<10608> PMID:15043815; Sdc<97> PMID:14761655; 2 more
- Mical (Molecule interacting with CasL): Mical<unspecified> PMID:14976319
- eya (eyes absent): eya<D1> PMID:9527880
- Tre1 (Trapped in endoderm 1): Tre1<Δ10> PMID:22178499
- zfh1 (Zn finger homeodomain 1): zfh1<hs.PL> (heat sensitive) PMID:1680377
- lola (longitudinals lacking): lola<unspecified> PMID:10328928
- Pas (Partial sevenless): Pas<SC1> PMID:8846898
- spen (split ends): spen<poc361> (germline clone) PMID:10704397; spen<3> (germline clone) PMID:10704397; spen<poc231> (germline clone) PMID:10704397; 1 more
- zld (zelda): zld<G0353> PMID:16525017
- zen (zerknullt): zen<7> PMID:6421639
- LanA (Laminin A): LanA<1>
- spin (spinster): spin<k02511> PMID:7789767
- S (Star): S<F126> PMID:7924981; S<k06921> PMID:7789767; S<unspecified> PMID:10328928; 5 more
- Ubx (Ultrabithorax): Ubx<unspecified> PMID:28305298
- Dark (Death-associated APAF1-related killer): Dark<CD4> PMID:10559939
- mmy (mummy): mmy<GA74> PMID:16277981; mmy<GA760> PMID:16277981; mmy<unspecified> PMID:9895324; 1 more
- robo1 (roundabout 1): robo1<unspecified> PMID:11163264; robo1<unspecified> PMID:9895324; robo1<Q1-15> PMID:14761655; 4 more
- Psn (Presenilin): Psn<B3> (germline clone) PMID:10206647; Psn<S3> (germline clone) PMID:10206647
- insc (inscuteable): insc<NLS.hs.Tag:FLAG> PMID:10212148; insc<A2-A3.hs.Tag:FLAG> PMID:10212148; insc<A2-A4.hs.Tag:FLAG> PMID:10212148; 1 more
- arm (armadillo): arm<8> PMID:9635189
- Pc (Polycomb): Pc<3> PMID:28305298; Pc<3> PMID:9651493
- cas (castor): cas<Δ1> PMID:1418995; cas<Δ3> PMID:1418995; cas<Δ5> PMID:1418995; 2 more
- spo (spook): spo<unspecified> PMID:10328928; spo<E2-68> PMID:12676319; spo<D3-110> PMID:12676319; 2 more
- chb (chromosome bows): chb<P4> PMID:15207236; chb<2> PMID:15207236; chb<4> PMID:15207236; 1 more
- disco (disconnected): disco<hs.PC> PMID:10525342
- ed (echinoid): ed<2B8> PMID:14623819
- bnb (bangles and beads): bnb<hs.PE> PMID:1551578
- schmalspur (schmalspur): schmalspur<D1-038> PMID:10328928
- dib (disembodied): dib<D2-42> PMID:12676319; dib<J3-124> PMID:12676319; dib<E270> PMID:12676319; 1 more
- wupA (wings up A): wupA<8384> PMID:9872957; wupA<24597> PMID:9872957
- alpha-Spec (alpha Spectrin): α-Spec<E2-26> PMID:10328928; α-Spec<unspecified> PMID:9895324
- E(gl)3D (Enhancer of glass 3D): E(gl)3D<SC1> PMID:8846898; E(gl)3D<SCG1> PMID:8846898
- aos (argos): aos<Δ7> PMID:9106169; aos<Δ7> PMID:9232604
- Abl (Abl tyrosine kinase): Abl<4> PMID:12441051; Abl<unspecified> PMID:15207236; Abl<unspecified> PMID:11756472; 2 more
- scra (scraps): scra<k08255> PMID:7789767
- wg (wingless): wg<unspecified> PMID:9635189
- mam (mastermind): mam<5> PMID:8919747; mam<41> PMID:8919747; mam<40> PMID:8919747; 33 more
- Sema1a (Semaphorin 1a): Sema1a<unspecified> PMID:14976319; Sema1a<k13702> PMID:11014819
- tgo (tango): tgo<unspecified> PMID:10328928
- l(2)k06712 (lethal (2) k06712): l(2)k06712<k06712> PMID:7789767
- rho (rhomboid): rho<unspecified> PMID:10328928
- pros (prospero): pros<JO13> PMID:1720353; pros<JO1> PMID:1720353; pros<unspecified> PMID:10328928; 4 more
- vvl (ventral veins lacking): vvl<Zm> PMID:7588073; vvl<dfr-E82> PMID:7588073; vvl<GA3> PMID:7588073
- cal1 (chromosome alignment defect 1): cal1<c03646> PMID:20940262
- twi (twist): twi<1> PMID:8893020
- da (daughterless): da<10> (embryonic stage) PMID:26621827; da<KE383> PMID:7918099
- pel (perle): pel<unspecified> PMID:10328928
- noco: noco<unspecified> PMID:10328928
- vkg (viking): veg<k03402> PMID:7789767; veg<k17010> PMID:7789767
- phtm (phantom): phtm<unspecified> PMID:10328928
- shd (shade): shd<N2-175> PMID:12676319; shd<B1-53> PMID:12676319; shd<unspecified> PMID:10328928; 1 more
- sli (slit): sli<E-158> PMID:10102267; sli<2> PMID:10648238; sli<unspecified> PMID:10399919; 6 more
- ptc (patched): ptc<k02507> PMID:7789767; ptc<unspecified> PMID:10328928
- Nct (Nicastrin): Nct<A7> (germline clone) PMID:11782315
- D (Dichaete): D<87> PMID:8951062
- Src42A (Src oncogene at 42A): Src42A<YF.hs.sev> PMID:8682295
- spdo (sanpodo): spdo<S097002b> PMID:9409832; spdo<G104> PMID:12874131
- ripp (rippchen): ripp<unspecified> PMID:10328928; ripp<D1-42> PMID:12676319; ripp<O2-54> PMID:12676319
- Hem (HEM-protein): Hem<unspecified> PMID:10328928
- p130CAS (p130CAS): p130CAS<NP4466> PMID:17537798
- Nmt (N-myristoyl transferase): Nmt<j1C7> PMID:11139338
- Pvr (PDGF- and VEGF-receptor related): Pvr<KO2> PMID:12810602
- spi (spitz): spi<unspecified> PMID:10328928
- CadN (Cadherin-N): CadN<M19> PMID:21117153
- fu (fused): fu<J> PMID:3112353
- stc (shuttle craft): stc<3> (maternal effect) PMID:9683743
- fra (frazzled): fra<unspecified> PMID:11756465; fra<C1-62> PMID:10328928
- Dr (Drop): Dr<Δ68> (embryonic stage 15) PMID:16929521
- sad (shadow): sad<C3-9> PMID:12676319; sad<C1-25> PMID:12676319; sad<unspecified> PMID:10328928; 2 more
- PlexA (Plexin A): PlexA<unspecified> PMID:14976319
- en (engrailed): en<hs.3> PMID:11546742
- if (inflated): if<k27e> PMID:17537798; if<B2> PMID:9742153; if<k27e> PMID:9742153
- pcx (pecanex): pcx<1>
- N (Notch): N<55e11> PMID:15123610; N<55e11> PMID:8119121; N<2> PMID:28305500; 2 more
- nkd (naked cuticle): nkd<2> PMID:2570722
- Cyfip (Cytoplasmic FMR1 interacting protein): Cyfip<85.1> (germline clone) PMID:12818175
- gcm (glial cells missing): gcm<1> PMID:7553844; gcm<ΔP1> PMID:12620977; gcm<ΔP1> PMID:10603342; 1 more
- por (porcupine): por<PB16> PMID:11821428
- gkt (glaikit): Tdp1<A12> (germline clone) PMID:15556867
- Pka-R2 (Protein kinase, cAMP-dependent, regulatory subunit type 2): Pka-R2<EP2162> PMID:14976319
- HSPC300 (Haematopoietic stem/progenitor cell protein 300): HSPC300<Δ54.3> (maternal effect) PMID:17894861
- kuz (kuzbanian): kuz<e29-4> (germline clone) PMID:11799064
- edl (ETS-domain lacking): edl<k06602> PMID:12538513
- foi (fear-of-intimacy): foi<B1-089> PMID:10328928; foi<unspecified> PMID:9895324
- sgg (shaggy): sgg<10> (germline clone, maternal effect) PMID:2570722; sgg<M11> (germline clone, maternal effect) PMID:2570722; sgg<MA27> (germline clone, maternal effect) PMID:2570722
- sno (strawberry notch): sno<EF531> PMID:8287794
- comm (commissureless): comm<B204> PMID:10328928; comm<Δe39> PMID:10102267
- raw (raw): raw<1> PMID:9286684
- oaf (out at first): oaf<T3> PMID:8001779
- Nrt (Neurotactin): Nrt<1>

Further genes annotated to more specific terms (36):
- PlexB (Plexin B)
- Pink1 (PTEN-induced putative kinase 1)
- btd (buttonhead)
- ems (empty spiracles)
- olf413 (olf413)
- exd (extradenticle)
- robo3 (roundabout 3)
- Gfrl (Glial cell line-derived neurotrophic family receptor-like)
- tin (tinman)
- hbn (homeobrain)
- repo (reversed polarity)
- mat(3)3 (maternal lethal 3)
- Dfd (Deformed)
- fand (fandango)
- vn (vein)
- vnd (ventral nervous system defective)
- toy (twin of eyeless)
- dap (dacapo)
- jing (jing)
- fkh (fork head)
- zfh2 (Zn finger homeodomain 2)
- htl (heartless)
- fzy (fizzy)
- hid (head involution defective)
- Fer2LCH (Ferritin 2 light chain homologue)
- Sgf11 (SAGA associated factor 11kDa)
- so (sine oculis)
- fra::robo3
- gt (giant)
- hth (homothorax)
- Fer1HCH (Ferritin 1 heavy chain homologue)
- Ret (Ret oncogene)
- lab (labial)
- Unc-115a (Uncoordinated 115a)
- Pex1 (Peroxin 1)
- babo (baboon)
